# CAMSAP3

Organism: Homo sapiens
Source: Harmonizome dataset Pathway Commons Protein-Protein Interactions
Set type: interacting protein
Association: protein-protein associations from low-throughput or high-throughput protein-protein interaction data
Measurement: association by data aggregation

calmodulin regulated spectrin-associated protein family, member 3.  (NCBI Entrez Gene Database, 57662)

Genes (489):
HOXB9, RPS23, MGMT, PUF60, CCDC59, SRP19, PRPF19, AP3B1, RAN, XPO1, H1-3, CELF1, ENKD1, POLR1C, ANKRD30B, BCL7C, GFAP, SNX3, PABPN1, TERF2, TP53, TCF20, MTDH, TUBA1C, WDR41,
RPL23A, TEX15, SRSF2, CFL1, RPS4Y2, TFAM, RPS7, DHX9, DNAJA2, RBM14, PRPF31, DDX17, HSPA8, SRSF3, GNL3L, PCM1, SNRPE, SSRP1, TIA1, PPP1CA, CAPRIN1, SMARCA5, POLR2E, HMGB2, CSNK1D,
UPF1, FLII, DDX1, UNC45A, DYNLL2, SRSF6, CUL2, SEC24B, STRAP, CSNK1A1, SF3B1, SNRNP200, POLG2, PNN, PARP1, ADGRV1, CCNT1, RAB23, SF3B2, RPS29, RBM10, CCDC88C, IQGAP3, MARCKS, CAD,
MAGOH, TMTC2, ZMAT5, ZC3HAV1, RAB10, CTPS1, DDX5, RBM27, RPA1, CSNK1E, CAMSAP2, LSM14A, SERBP1, IER3IP1, DES, RFC3, H1-10, RTRAF, RPRD1A, POLRMT, RPL26L1, TUBA1A, GATAD2A, SF3B5, RPS18,
HNRNPA2B1, NOL8, RPS14, MED30, RRP36, SF3A1, METTL17, PPIH, HOXC8, TARDBP, GTF2I, SERPINE1, IGF2BP3, RBM4, SNRPD2, SKA3, TENT4A, MYBBP1A, NARF, RPL19, BBS9, MED8, BACH1, MYL12A, RECQL,
POLDIP3, LYZ, PLEC, ASH2L, XIRP1, INTS3, PCBP1, CHAF1A, BCAS2, RABAC1, CSDE1, SACS, NCOR1, TUBB4A, USP10, HNRNPA1, RALY, IGF2BP1, EXOSC6, PRRC2A, RPS4X, XRCC1, LIG3, TUBB3, RAB1A,
CDC23, FXR1, RPL35, SUPT16H, H4C6, FBL, RPL8, PECR, C1orf35, TIMM44, APC, SSBP1, MSH6, DDX6, CELF2, RPS9, SRSF1, TRA2B, DDX18, TOP1, C1QBP, DDB1, RCBTB1, SRSF4, MAP7D2,
DAZAP1, SNRPD3, YBX1, ALYREF, ELAVL1, RPS11, RBM3, ASF1A, EXOSC9, PES1, UHRF1, MZT2B, XPO5, POLR3C, CEP55, MAP4, CLASP2, CCAR1, NOP9, RPS10, POLR2H, HSPA9, RPS13, NEFM, MGME1,
PDCD7, RAB8B, PCMTD2, TUBB, RPS3, SPATS2L, HMGB3, ZC2HC1A, HIKESHI, H1-0, RB1CC1, PUM1, PEG3, ARHGEF17, RPL38, RPS27, XRN2, PTBP2, YTHDF2, SETX, COA5, RBFOX2, SRSF7, FRG1, EML4,
BCLAF1, LDHB, CLASP1, RBM39, HDLBP, RPL11, POLR3D, FIP1L1, COL1A1, SUB1, HNRNPL, RPL26, MSANTD4, RPS4Y1, FLYWCH1, OTUD4, H1-4, TMEM33, SRSF5, HSP90AA1, WDR48, RNMT, MATR3, RPS8, ACTR1A,
IPO5, LRRFIP2, HNRNPH1, DIAPH3, RAC3, POLR2A, YBX3, TRIM25, GTSE1, SNRPD1, FUBP3, MRPS2, ZNF768, TXN, ESS2, ARL1, RPL31, VPS33B, CCDC77, IQCB1, EXOSC4, ARL8B, CENPV, MYH10, VAT1,
G3BP1, FYTTD1, CTNNB1, ANXA2, SACK1D, MAP2, EXOSC7, NUCLEOLIN, CSE1L, SNRNP48, FUS, MSX1, XRCC5, ALKBH5, TSLIG2, BANF1, HNRNPA0, PSPC1, TMED10, TMEM214, H1-5, FASTKD2, SLIRP, PRC1, MAZ,
EHHADH, CIRBP, RPS15A, NUP50, MPG, A1CF, NUP155, DNAJC9, TOPBP1, PIMREG, HNRNPDL, HLTF, LARS1, FIS1, ERI2, CNOT12, TF, COX5B, ZC3H15, PEG10, DIS3, PTBP3, HOXC9, RFC4, PRPF3,
THRAP3, FUBP1, MARK2, RNPC3, HMGB1, H1-2, MYH2, PRKDC, THOC2, NONO, TRIM28, VIPAS39, SRP9, RPS3A, SNAP29, SNRPA, YWHAH, HNRNPA3, C19orf53, XPC, LAGE3, PLEKHA7, MRPS9, LSM2, YIPF1,
CDK17, RPA3, SHMT2, HOXA9, SMARCB1, SRP14, RBMX, SFPQ, SRRM1, RFC1, CDK2, EMG1, G3BP2, TFCP2, GSK3B, SEPTIN9, HNRNPF, YKT6, SRI, CDC14A, PLS3, ILF3, TRIP11, POLR3E, U2AF2,
RPS25, SYNCRIP, TSLIG3B, KLHL40, DUS3L, IGF2BP2, SNRNP35, MKI67, HP1BP3, KLF16, HNRNPR, ARHGEF2, YTHDF1, MSH3, HSPB1, SACK1H, RPS24, FAM110B, RFC2, NXF1, EIF4H, PRMT1, RPL30, RPS19BP1, MOGS,
CDC42EP1, XRCC6, EIF4B, CROCC, MRPS23, RER1, CTNNA1, RNASEH1, RPL24, U2AF1, SND1, SMARCAL1, GRIA4, TIAL1, MYL6, GSTP1, HNRNPK, DDX3X, GCN1, EPB41L5, CDC42, LIN28B, NACA, STIP1, ABL1,
RPL23, AXIN1, GIPC1, HSPA1B, TRIM33, HSD17B4, POLR3A, TNPO1, EIF4G2, KHDRBS1, RPL17, PHF5A, RBMS1, DDB2, CALD1, CNBP, EWSR1, AIMP2, KHSRP, RPA2, BET1, OGT, HEY1, ANAPC10, HNRNPD,
HNRNPAB, TNPO2, SCN3A, RPS2, TSLIG3A, RAE1, LRPPRC, BPIFC, HIRA, PDCD6, RPS12, RPL35A, SEC16A, HMMR, SUGP2, PCBP2, TMPO, TNRC6C, RTCB, RPS28, CPSF6, ILF2, RPS26, TAF15, TRIM21,
RPS6, RBM19, HNRNPU, ARCN1, PTBP1, LENG1, RPL22, HNRNPLL, UPF2, MSH2, HNRNPUL1, PPIL1, ZNF787, HERC1

Link: http://www.ncbi.nlm.nih.gov/gene/57662
